# Somitic mesoderm, Embryos

Organism: Mus musculus
Source: singleCellBase
Tissue: Embryos

Markers, PMID 30787436 (3):
Dll1 Aldh1a2 Tbx6

Papers: A single-cell molecular map of Mouse gastrulation and early organogenesis
